# Pulmonary alveolar type I cells, Lung

Organism: Homo sapiens
Source: ScType database
Tissue: Lung

Expressed markers (33):
- AGER (advanced glycosylation end-product specific receptor)
- AKAP5 (A-kinase anchoring protein 5)
- AQP3 (aquaporin 3 (Gill blood group))
- AQP5 (aquaporin 5)
- CCN2 (cellular communication network factor 2)
- CLDN18 (claudin 18)
- CLIC5 (CLIC family member 5)
- COL4A3 (collagen type IV alpha 3 chain)
- COL4A4 (collagen type IV alpha 4 chain)
- CRLF1 (cytokine receptor like factor 1)
- CYP4B1 (cytochrome P450 family 4 subfamily B member 1)
- EGFL6 (EGF like domain multiple 6)
- EMP2 (epithelial membrane protein 2)
- FSTL3 (follistatin like 3)
- GPRC5A (G protein-coupled receptor class C group 5 member A)
- HOPX (HOP homeobox)
- ICAM1 (intercellular adhesion molecule 1)
- IGFBP6 (insulin like growth factor binding protein 6)
- KRT7 (keratin 7)
- MEX3B (mex-3 RNA binding family member B)
- MMP11 (matrix metallopeptidase 11)
- P2RX7 (purinergic receptor P2X 7)
- PDPN (podoplanin)
- PXDC1 (PX domain containing 1)
- RTKN2 (rhotekin 2)
- SCNN1A (sodium channel epithelial 1 subunit alpha)
- SCNN1B (sodium channel epithelial 1 subunit beta)
- SCNN1G (sodium channel epithelial 1 subunit gamma)
- SEC14L3 (SEC14 like lipid binding 3)
- SEMA3B (semaphorin 3B)
- SEMA3E (semaphorin 3E)
- SMARCA1 (SNF2 related chromatin remodeling ATPase 1)
- VEGFA (vascular endothelial growth factor A)
